Organism: Homo sapiens
Source: Enrichr library DepMap WG CRISPR Screens Sanger CellLines 2019
Set type: genes whose CRISPR knockout reduces the fitness of a cancer cell line
Resource: https://depmap.org/

Genes (331):
ABCA6, ACAP2, ACTR1A, ADAR, ADH5, ANKMY2, AP1G1, AP3S1, ARFRP1, ARHGAP11A, ARL1, ASCC3, ATF4, ATP5F1B, ATP5F1C, ATP5MF, ATP5MJ, ATP5PO, AZIN1, BAZ1B, BDP1, BLTP3B, BNIP3, BOLA3, BORA,
BPTF, BRD8, BTF3, BUD13, C19orf53, C1S, C6orf89, CACNG6, CCDC174, CCNB1, CD3D, CD9, CDAN1, CDCA5, CDK12, CDK4, CENPT, CEP192, CEP55, CEP85, CFAP47, CHD2, CHKA, CIMIP2A, CKS2,
CLEC18B, CLPB, CLTA, CLXN, CMC2, CNOT1, CNTNAP3B, COG2, COG3, COG8, COP1, COX19, COX6A1, CPAMD8, CPAP, CPSF4, CRLS1, CROCC, CT83, CTAG1B, CTDNEP1, CTU1, CUEDC1, DAP, DDX11,
DDX3X, DDX42, DDX51, DEFB104B, DENND1C, DIP2B, DLD, DNAJB6, DNAJC11, DNAJC9, DPPA3, DYNLL1, EAPP, EEF1G, EGLN1, EIF1AY, EIF2B1, EIF4G1, ELF2, ELP2, ELP6, ETFRF1, EZH2, FAM168A, FAM228A,
FAM91A1, FECH, FERRY3, FKBP5, FNTB, GABARAP, GAPDH, GFPT1, GML, GMNN, GOLT1B, GOT2, GPHRA, GPHRB, GTF2H2, GTF2I, H2AC12, H2BC5, H3C15, HBS1L, HIBCH, HIKESHI, HLTF, HMGB3, HNF1B,
HNRNPA2B1, HNRNPA3, HSP90B1, HSPD1, HSPE1-MOB4, ICA1L, IDH3A, IDI1, IFNA21, IGF1R, IL18, IL2RA, IL6ST, IMMT, ING3, IQCB1, IREB2, ISCA2, ISY1-RAB43, ITGA1, ITGAV, JTB, KDSR, KIF14, KISS1,
KLB, KLHL7, KRT8, LAMTOR2, LCE2B, LCE5A, LIAS, LIN28B, LRRC72, MAGEA2, MAP2K4, MAPKAP1, MATR3, MBD3L3, MED29, METAP2, MIOS, MIS18A, MIS18BP1, MLST8, MRPL41, MRPL45, MRPL48, MRPS31, MTRF1L,
MVD, MYH9, NCOR1, NDOR1, NDUFA11, NDUFAF2, NDUFAF3, NDUFS5, NFE2L2, NHLRC2, NOLC1, NONO, NPEPPS, NPY1R, NRDC, NSFL1C, NSMCE2, NSRP1, NUMA1, OGDH, OLA1, OXA1L, PALS1, PARL, PDAP1,
PDCD6IP, PDCL2, PDS5A, PELO, PEX13, PGAM1, PIK3CA, PIK3R4, POU2F1, PPAT, PPP1CA, PPP1R14B, PPP1R15B, PPP3CB, PPP4R2, PRAME, PRB1, PRKACA, PRPF39, PSMC5, PSMF1, PTP4A1, RAB11A, RAB18, RAB7A,
RAD52, RANBP2, RAP1B, REV3L, RGPD2, RGPD4, RGS13, RHOA, RICTOR, RNF34, RNF8, ROPN1B, RPL36AL, RRAGA, RRAGC, SAFB, SCAF1, SCARF1, SEC16A, SEC63, SETD5, SGO2, SHLD1, SKA3, SLC4A7,
SLC7A5, SLCO1B7, SMARCA2, SMS, SNAP23, SNRPC, SNTA1, SOX30, SPAG5, SPANXA2, SRF, SRP14, SRP72, STAG2, STIL, STX5, STXBP3, SUGT1, SURF6, TAAR1, TACC3, TAF5, TAFAZZIN, TAMM41, TELO2,
TEX26, TFAM, THG1L, THRAP3, TIPARP, TLK1, TOMM20, TRA2B, TRIM49, TTC19, TTF1, TUBG2, TYMS, UBE2H, UBE2S, UBIAD1, UBXN4, UFM1, UGT1A5, UNC50, UQCR11, UQCRH, UQCRQ, URM1, UROD,
USP8, UXS1, VBP1, VCL, VHL, VPS16, VPS35, VPS50, VTI1B, WAC, WDR24, WDR46, WNK1, WNT6, XRCC2, XRN1, YME1L1, YPEL5, ZC3H13, ZCRB1, ZFX, ZMAT2, ZNF181, ZNF404, ZNF431,
ZNF443, ZNF705D, ZNF844, ZNF85, ZNF91, ZRSR2

Set: NCI-H1355
